subplasmalemmal coating
Rattus norvegicus, Gene Ontology annotations

Electron dense material observed coating the cytoplasmic face of the plasma membrane in certain regions of a neuron, e.g., the axon initial segment; the nodal membrane at the Node of Ranvier.

Identifier: GO:0044280
Parent terms: is a cellular anatomical structure; part of extrinsic component of cytoplasmic side of plasma membrane
Aspect: cellular component
Evidence codes: IDA direct assay

Genes annotated directly (1):
- Cabp1 (calcium binding protein 1): located in, IDA PMID:12860411
